GO term: entrainment of circadian clock by photoperiod
Species: Homo sapiens
Database: Gene Ontology annotations
Description: The synchronization of a circadian rhythm to photoperiod, the intermittent cycle of light (day) and dark (night).
Identifier: GO:0043153
Synonyms: photoentrainment of circadian clock
Parent terms: is a photoperiodism; is a entrainment of circadian clock
Aspect: biological process
Evidence codes: IBA biological aspect of ancestor; IEA electronic annotation; ISS sequence or structural similarity

Genes annotated directly (6):
- BHLHE40 (basic helix-loop-helix family member e40): involved in, IEA; ISS PMID:18411297
- FBXL21P (F-box and leucine rich repeat protein 21, pseudogene): involved in, ISS; IBA
- MTA1 (metastasis associated 1): involved in, ISS
- OPN4 (opsin 4): involved in, ISS
- PER2 (period circadian regulator 2): involved in, IBA
- PER3 (period circadian regulator 3): involved in, IBA

Genes annotated directly: involved in, ISS; IBA; IEA (4):
PER1, CRY2, FBXL3, CRY1

Genes annotated directly: involved in, ISS; IEA (14):
- ATOH7 (atonal bHLH transcription factor 7)
- CRTC1 (CREB regulated transcription coactivator 1)
- ID2 (inhibitor of DNA binding 2)
- OPN5 (opsin 5)
- PDE6B (phosphodiesterase 6B)
- PML (PML nuclear body scaffold)
- PPP1CA (protein phosphatase 1 catalytic subunit alpha)
- PPP1CB (protein phosphatase 1 catalytic subunit beta)
- PPP1CC (protein phosphatase 1 catalytic subunit gamma)
- RBM4 (RNA binding motif protein 4)
- RBM4B (RNA binding motif protein 4B)
- SIK1 (salt inducible kinase 1)
- TP53 (tumor protein p53)
- USP2 (ubiquitin specific peptidase 2)
